Set: NALM6
Species: Homo sapiens
Database: Enrichr library ARCHS4 Cell-lines
Set type: genes most highly and specifically expressed in a cell line or tissue across uniformly processed public RNA-seq samples
Resource: http://amp.pharm.mssm.edu/archs4

Genes (2394):
PTBP2, CD40LG, ACSM6, ARL10, CATSPER2, TRAC, RTEL1P1, NPB, ST13P11, CA15P2, LRRC14B, EIF4E1B, SDS, NCF1B, MTND2P12, LCN6, EIF3KP1, ATP6V1C2, RIN2, PIP5KL1, PIAS2, MROH7, CSNK1G2P1, ACTG1P16, CHRNA2,
ARL17B, ARIH1, MED9, MAPK6P3, OR6L2P, RPSAP36, RPL18P10, CD22, INO80C, CERS3, RPL27P12, EIF1AXP2, LYL1, MYH11, HTN1, CLK3, POU2F2, DRC3, ARL5C, ZFP64P1, NPIPB4, HLA-DPB1, FCRLA, MKRN4P, POLR3DP1,
GALR1, VN1R93P, MEF2C, RASEF, DYNLT3P2, OR7D2, CCL22, NPW, E2F3P2, PRPH2, INKA2, MRPL22P1, ZNF788P, SLC5A10, TMEM236, CFAP251, CYB5R5, FOXD4L1, RCSD1, MED28, ALDH7A1P2, IHO1, PPP1R27, DDX11L5, TAF9BP1,
ZC3H12D, FOXL1, ATG10, FMO9P, CYP3A5, SLC26A9, DNM1P31, SLA2, TFAP4, HMGN1P14, APBA1, CPEB1, GRAP, FGFBP3, ATP6V0D2, EPB41L4A, NIFKP4, MTCO3P9, PINLYP, SETP10, LDB3, GLRX3P2, MIP, PDE1B, OR1K1,
FGL2, PHYKPL, CCNG1P1, ATP6V0E1P2, RASAL3, KLF3P1, RASGRP3, CAPSL, ATP1A4, ADCY9, SRGAP1, FAM228B, ANKRD34A, MAP6D1, KATNBL1P3, RPS2P44, FGF22, IKZF2, ZNF26, BTLA, CCNL2P1, ADAMTS18, CDC42P4, OLA1P2, SCRG1,
NUTM2G, CPNE6, OR1F12P, DNAL1, DLEC1, SLC25A37, OTP, BICD1P1, IZUMO1, MTND4P26, CD247, TEX38, UMODL1, ABCB4, STARD9, VIPR2, KCNC4, PEBP1P3, SMOC2, PGAM1P10, SEPHS1P1, WIPF2, CACNA1D, CLK3P2, MYT1L,
ZFP42, YBX2P1, PTPRE, DDX11L8, SEC13P1, RPS15AP32, MIPOL1, ADIG, ZNF500, CEP164P1, SLFNL1, CLEC12A, RPS4Y1, SLC25A34, SMARCE1P1, PRR3, CNR2, CSF2RB, TMEM116, P2RX1, CXCL14, CICP16, SPEM1, OPHN1, FNDC8,
CYP26C1, NOTCH4, WNT9B, KANSL1L, OR52H2P, RRM2P2, ARHGEF38, N4BP3, GPM6A, ATP10B, ZNF85, IKZF3, NUCLEOLINP1, CRIPTOP7, OR52B6, ZNF969P, MAP3K19, HPGDS, H3C1, PRND, ZNF70, DERL3, ZNF638, RBMY2FP, HLA-V,
DRAXIN, COP1P1, CORT, RBBP8P1, SULT1A1, SERHL2, ADAM32, CYCSP29, KCNE4, LCN10, CROCCP3, SF3A3P2, TPST2P1, GPD1, FDPSP4, STAG2, BLOC1S6, CLEC18C, GPR137C, ESAM, C11orf16, PLET1, ST3GAL2, TAS2R63P, MTND6P18,
CEP43, TAFA5, ELK2BP, FCRLB, CIBAR1P2, TRIM75, HSPE1P22, COL9A3, GBP7, GPR62, PDZPH1P, RLIMP1, NUGGC, EIF4EBP2P2, RPS5P3, GUCY1A1, WDR38, CATSPER2P1, ADIPOQ, CRIPTOP5, RPS27AP3, IL7R, OPA3, ASB14, HPRT1P1,
AAK1, CEP41, RAD54L2, ZNF831, DBP, FGF23, PIGM, KRT18P4, NEGR1, EIF5AP3, DNM1P38, SLC52A1, TBC1D8B, SLC38A8, MXD3, LSM5, RPS3AP2, ZC2HC1B, GSTP1P1, NTNG2, SIAE, TEX2, SLC68A2P, COX6B2, SLC16A10,
MORN3, GPIHBP1, IMP3P2, DGKE, ZNF765, XYLT1, TRGV5, BTN3A2, VSIG2, DND1P1, RSPH6A, MTND4P34, COL8A2, MFAP1P1, RAG2, CA15P1, RRN3P1, NRG3, GCSAM, GMFB, ANGPTL6, H4C9, DDIT4L, PGA3, MARCKSL1P1,
IGFALS, GPR12, ANKRD18DP, TENM4, ZNF276, KCNK6, SMIM18, RPL23AP50, SLC5A2, MAFF, SLC24A5, GTF2IRD2, AKR1B10P2, KRT18P52, P2RX4, RAX2, GPR79P, CELF4, FABP5P15, UCP1, PABPC1P1, P2RY8, HMGB3P21, CCDC125, MARCKSL1P2,
CSKMT, TRPC7, SPDYA, SMC1B, LRP2BP, H2AC11, BCL2L14, SCAI, BTBD18, HLA-DPA2, ACRV1, GPR151, XRCC2, ZNF724, LRTM2, AOC2, MYBPC3, CCDC187, PHACTR1, ORC4, SLC25A39P1, RIMKLBP1, MTND2P28, LIX1, GUSBP5,
ARIH2OS, HMGN1P38, MANSC4, CNDP1, MTND4P19, PRG4, GJB7, BUD13P1, PRODH, IL21R, IFFO1, FAM20A, HIGD1C, TBC1D7, PCDHA9, MCTP2, MSI2, AKAP5, CATSPERG, EMX2, MRPL49P2, CD180, BRS3, SYNGR4, MTND5P15,
RPL12P48, S1PR4, H2BC10, ST8SIA4, SUZ12P1, NAP1L1P2, NDUFA8P1, USP8, TYW5, BRICD5, SCOCP1, ACTN4P2, ZNF66, TTN, CLN5, TIFA, ELOCP33, ATP8A1, PPP5D1P, CRIPTOP6, MACC1, FGD2, RAD9B, SEPTIN7P6, PPIP5K2,
SASH3, HS3ST1, PEX5L, HTR5A, POU5F1P4, KCNJ2, ZNF519, OR13D1, IGLV1-50, CPB1, MT1G, PUS1, CENPP, SRPK3, ENSAP3, JAK3, METTL21EP, PIP5K1P1, ASPN, ZBTB20, OR7E41P, VWA5B2, OR7A17, APOOL, RASGEF1B,
LILRA5, CYP1A2, ATE1OSP, MLLT3, ZP1, G6PC2, HLA-DMB, AMT, MPC1L, HPDL, B3GALNT1P1, KIAA1328, FER1L5, VLDLR, SCGB3A1, BGLAP, YRDCP1, NME9, OR7E100P, CENATAC, SLC36A2, RSPH10B, KNOP1P4, GDF6, CAP2P1,
LLPH, KCNG2, SLFN11, DISP2, OR6J1, TMEM143, TOX4P1, TIPE1, NDUFB5P2, TMEM88, ZAR1, WDPCP, TMEM107, BNIP3P40, KCNJ5, PRMT8, HS3ST3B1, RGS8, RPS2P41, RASA4, AIRE, COXFA4L2, PSMD10P3, ATP5MC1P1, PRSS55,
FUT7, STRC, HNRNPMP1, IGLL1, CCT5P1, FBXL2, ZNF101, DACT3, AKAP17BP, HCG4P11, PM20D1, RPSAP13, RPS3AP46, DDX11L9, TMEM106A, CARD8, ODCP, HSPB9, GON4L, ZNF382, DUX4L35, ARHGAP11B, ZNF771, SLC9A3P3, ART3,
METTL21C, TLR10, METTL23, CBX3P5, UPB1, PTCRA, NCF4, RCVRN, SERINC4, KYNUP2, AKNA, ANKLE2, FBXO40, C5AR2, SCARF1, HCG27, PIK3R1, SLITRK1, PDCL3P6, CCDC142, NFE2L3, CACNA2D4, FTLP1, ADCY4, KCNMB1,
ERN2, HTR1DP1, FKBP9P1, PRR27, PPY2P, SLC25A45, IGLV6-57, SLITRK4, ZAP70, CLECL1, IGHV3-15, SIRT5, SLC15A1, BLZF2P, OR52W1, PCNPP5, ABCA9, IL12RB1, CFLAR, GABPAP1, PTP4A1P6, FGF6, TPM3P7, SNX32, ZNF426,
SMIM31, PABPC1P7, ZACN, MT1H, NPIPB9, PPP1R1A, ZNF383, RBM22P2, KCNJ6, TBR1, APOLD1, CHRNG, ZNF723, AVPR2, CFAP54, PADI6, BEND5, RASAL1, PPP1R26P1, ZNF285BP, TCERG1L, RPS15AP11, IGLL5, CD53, ARHGAP42P4,
DNAJB7, FSCN2, BCL2L15, PIGP, KLHL34, ARF1P2, HIGD1B, LGR6, TCL1B, GZMK, GP1BA, STAT6, SFI1, HSFY2, FOXD4L5, TRIM73, PCBP2P1, IRF4, RASA4B, PSPN, P2RX5-TAX1BP3, ZBTB3, LRRC4, ETF1P2, CHRNB2,
FCAR, ZCCHC8, ZNF20, PTGES3P2, RPL29P25, CDY4P, BNIP3P38, PCBD2, ZNF90P3, NPIPB3, ELOA3P, TCF3P1, MTND4LP7, LRRN4CL, ADGRF3, ZFY, OAZ3, BSN, IGHV3-33, MTND2P40, AP4S1, PRELID3A, LY86, H2BC17, PDGFRA,
PAN3, EFCAB5, H4C13, DUX4L32, RPL9P30, WIPF1, MC4R, FAM163B, RSL24D1P3, PEX26, HTR2B, CCT6B, VN1R85P, KRABD5, PIK3CG, FOXB1, ANKRD60, SLC27A5, ZNF814, CCDC90B, RASA4CP, TRAF3IP3, CD96, FOXD4L3, WASHC2FP,
SLC25A2, ZMYND19P1, PLAC9, HMGB1P39, OR13A1, PODNL1, CLEC18A, ZNF785, WDR74, SLC60A2, HIVEP3, TRPM2, UBE2V1P5, ZNF839P1, TRMT9B, INTU, WTIP, ITGAE, CHST6, PROX2, DDX18P5, ANKRD53, PSG2, LENEP, GPR37L1,
FOSL1P1, IDO2, PER2, ACBD7, RSU1P2, CAV3, MTCO1P8, PDE12, PGAM1P6, SLC24A2, GOLM2, PRAM1, CD209, HLA-DOA, CYP4F8, FAM47E, FUNDC2P4, BPIFB9P, FCRL2, METTL2B, LCN8, TNF, CEACAM22P, NEDD4L, NMNAT1,
IPO5P1, MTND2P5, DHX15, ANKRD30BL, LDHBP1, SLC4A1, PAX5, NPM1P25, GDF11, EMC3-AS1, MYL6BP1, OSM, NPY, PFN4, GTF2IP2, H4C2, H4C8, M1AP, PCDHA4, RPS18P1, BARHL1, OR4F13P, GEN1, LCK, HLA-DRB1,
VAMP1, CXCR3, INSM2, PRKY, MZB1, ZNF268, MS4A7, PNKDP1, H3C13, TYMP, DGKD, OR52B5P, H3P38, CD300LG, TAS2R50, EPHX3, LY6G5C, HHLA2, DOCK7, WHAMM, MTATP6P17, ARHGEF33, CD79A, ARHGAP25, SHROOM2P1,
IGHV3-29, RYKP1, SPDYE10, LRRC36, RNASEH2B, RXFP4, WDR97, ARHGAP42P5, F2RL3, ZEB2, LRRC24, SLC60A2P1, BTK, TMEM95, ZNF835, SAXO1, BORCS8, KIR3DX1, SDHCP3, STXBP5L, KNOP1P2, ZBTB12BP, RPL31P60, CLDN11, UNC79,
HNRNPA1P68, PMS2P2, SPACA4, TUBG1P, TMEM192, SPN, DLEU1, FLACC1, CALCA, CEACAM8, SLC30A4, CCR9, MTND2P38, SMG1P3, TOGARAM2, MFRP, HTR5BP, TUBA3D, WFDC1, ENOSF1, PMS2P11, NCBP3, PNMA8B, VMO1, YWHAQP5,
OR52I2, ALG14, MTCO3P29, MMAA, NPFFR1, ATP1B4, TTC16, TBL1Y, RGMA, MSH5, RO60, CRYBB2P1, SP7, TEX22, USF1P1, BNIP3P41, RAD52, LINC00598, POU1F1, HEPACAM, QRSL1, HDAC9, GPR61, RIPPLY3, PATL2,
RAB26, ANKUB1, ING5, SFT2D3, HYCC2, PRR29, RAB12, BCL11A, ZNF445, LCMT2, RTP4, TMEM134, GP5, PPIAL4G, RBMS2P1, ZNF555, DMAC2L, PTPN6, FAM227A, BLNK, L2HGDH, TAS2R30, IL17C, PPP1R16B, ZNF8,
IGHD, LENG9, NRADDP, CCNB1IP1P1, GNRH2, MCF2L2, CD226, MTATP6P27, ZNF527, SFXN2, SLC35G5, LCTL, POLR1HASP, FAM106DP, CMAHP, CELF3, SOX7, TAS2R7, KLRD1, TSPAN31, RIMS2, HDAC1P2, POM121L14P, GAPDHP51, ZAR1L,
AFF3, HMGB1P23, ATAD3C, EEF1DP4, CENPUP2, TBC1D10C, PTGDR, HNRNPH1P1, SPDYE19P, LRRC69, BLACE, SLC7A14, HLA-DQA1, NKAIN4, NOL4, DPRXP4, TPRKBP2, PRAMEF17, LIPT2, WFDC8, DNAI7, PRLHR, HERC2P8, PHF11, ZNF442,
SFR1P2, SLC7A5P1, KLHL32, PARVG, RFTN2, GPC2, CIMAP1A, OPALIN, MARK2P11, SYNE3, GFOD1, SHISA9, ZC3H12B, SPINK9, TPH1, MEIOC, TAS2R13, CLEC2D, LRTOMT, TGM4, PMCHL1, IFITM5, IL16, HNRNPA3P9, ZNF493,
GOLGA2P5, GPR52, LAT2, SPDYE16, DIPK1B, ACTL7A, TRIM67, CPSF4L, UBQLN3, ZNF446, RAG1, GOLGA2P6, HEATR9, ZNF766, ZNF791, TAS2R46, ZCCHC7, HTRA4, ABRA, FNTAP2, GAS2L2, CDKL1, LRRC10, NLRP9, ROCK1,
H2BC7, REL, CPM, TMEM220, TRIM13, GPR18, CCNB2P1, CRLF3, XPNPEP2, SLC25A3P2, BPIFB5P, AXDND1, EIF2S2P5, IRAG2, CD79B, PNOC, FPGT-TNNI3K, FCGR2A, MED28P7, MPLKIP, H3C9P, TCL1A, HLA-DQB2, TAS2R64P, TMBIM7P,
STAG3L2, APOBEC3A, MTND1P3, RPL7P21, RNF151, SLC26A3, UPF3AP3, RBMX2P3, CICP9, HAP1, DDX55P1, MDS2, CTBP2P2, OR2B11, MTND2P32, NOPCHAP1, NXPH3, RPS6KA5, PGBD4, LAMB4, MYLK3, PRAMENP, SEC14L2, E2F2, H3C3,
YBX1P8, SLC2A3P4, SETP6, ABI3, FAM86KP, ANKRD36B, CICP5, PPARA, HNRNPA1P5, CRACR2A, CACNG1, FASLG, DNAJB13, VENTXP4, ORC6, GAB1, INTS6, KCNAB1, B3GALT4, ZBTB8A, NDUFV3, SUGT1P2, OPRM1, ADGRG5, CNTN2,
CRB1, VSTM5, HMGB3P32, ESYT3, GARIN4, SLC6A18, CA5A, MTCYBP28, FRRS1L, SEMA4D, RPS26P45, PDZD2, ITGA4, ECM2, C1orf146, TAS2R43, CRTAM, RFTN1P1, ZNF506, ELL3, BBS5, SLC26A8, KCNB1, RPS11P6, DNASE1L2,
EVI2B, ANXA2R, BNIP3P42, SPIB, SH2D4B, PGA4, MYOG, ASB18, MYO18A, IZUMO2, ELOCP29, IL3RA, NSUN4, CCDC62, POLM, MTND4P30, CHCHD7, GRID2IP, GANC, KAT7, DCLRE1C, TCF4, SWSAP1, LILRB3, ZNF713,
TIMM23B, LILRA2, TATDN1P1, HELB, TLCD3B, DAPK2, REXO1L1P, MTCO1P54, TRPM5, DNMT3A, MTCO1P55, EFCAB12, TAF13P2, MYLK, H2BC20P, LIPE, CHIT1, FAM204CP, CAGE1, TBCAP2, PLLP, RPS26P43, PLXDC1, ERP27, RBM17P4,
MTATP6P26, LRRC2, ECEL1P3, MPPED2, TCEANC2, SPDYE4, SRD5A3P1, ZNF688, CIAO3, MRPL3P1, ALG11, CATSPERD, NEUROD1, MAPKAPK5, HSP90AB4P, ANKRD12, RYR3, BEND7P1, NANOG, CES4A, RNFT2, ADAM3B, CLEC17A, SHISA3, LIPH,
KIF4CP, TRIM72, PLA2G10, CCRL2, C10orf143, FAM184B, VASH2, OR10AE1P, SLITRK5, SAMD11P1, ORAI2, CD2, H2BC16P, UBTFL8, PCDHB1, P2RX7, KRTAP16-1, TSGA13, GRAPL, NUDCD2, ZNF100, MYOZ3, AXL, ZFHX3, PLEKHG4B,
PRELID3BP11, H1-12P, SOX10, P2RY11, IRX1, RSL24D1P11, FAM221A, LRRC34, ADAM29, BTBD9, RPAP2, SPNS2, FAM217A, SLC7A7, PRR13P1, NEIL1, TDRD12, SLC7A5P2, WDR82P2, ZCCHC18, CXCR4, ZKSCAN3, LRRN4, ACSF3, HSPA8P3,
GAL3ST3, HNRNPA1P62, APOBEC3G, NCKAP1L, RGS16, DTX1, PRDX3P2, TMPRSS6, IGLV7-46, HAMP, ZNF385C, CD19, DBIL5P2, HLA-K, TAS2R9, PKD1L2, GCSHP4, XBP1P1, H2AC10P, MTND5P28, OR2L9P, HLA-DRB4, PIGL, MARK2P6, AGBL2,
UTS2B, PAWRP1, GRIN3A, ZNG1C, TYR, GCM1, OR6L1P, YIPF4, PKNOX2, TMED6, SIGLEC16, POM121L6P, ACTG1P21, CICP27, ATP6V0A2, FAM124A, ZNF716, SLC25A48, TTLL9, ADGRD2, TM4SF20, COQ10A, CTRC, GIMAP2, P2RX2,
HERC2P10, MMP21, DALRD3, GDPGP1, ZNF594, RPL23AP72, NOTO, BOLL, SIGLEC10, WASF2, HMGB3P17, VSIG1, OTUD4P1, HNRNPA3P16, DOC2A, ZNF70P1, ACKR5, SFTPB, ANKLE1, METTL21A, RPSAP38, MS4A10, PLEKHA3, MFNG, DUSP28,
STAB1, RAD51D, VDAC1P4, POGLUT2P1, B3GNT4, CBY3, UQCC3, SCAND2P, CCDC122, TMEM78, MKRN3, OR52I1, PCDH11Y, SLC25A16, YPEL1, PCNX4, NPM1P11, NUTM1, RASGRP4, RPL23AP70, TNNI3K, TNFSF13B, GLTPD2, KARS1P1, MSGN1,
EBF1, VN1R67P, SLC8A1, SSBP2, PDE6A, MADCAM1, LRRC74B, ZNF487, CICP17, CALR3, SNRPCP4, NOVA2, FLI1, SLIT1, TLR9, RSL24D1P8, TMIE, ECT2L, MEFV, CLDN5, RPL15P4, GPR179, GNA15, IGSF6, ZNF497,
BEST4, CA14, H3C11, ATCAY, WDFY4, PRRT4, INGX, RBFOX3, RPSAP51, CCL5, ZNF354B, SHOX, SH2D6, TSEN15P2, GTSF1L, SPDYE2B, ATP2B3, SH2D3C, FOXR1, ST6GALNAC2, PPM1K, SPG7, RPS6P20, GREM1, FBLN7,
SMARCE1P6, BFSP2, ARK2C, APOBEC3D, ADAM3A, TSPOAP1, ETV2, ASIP, VRK3, ADAM1B, FTH1P24, MTCO1P25, SCML4, DRC8, HMGB1P44, PRSS50, RPL12P31, SALL4, TBCAP3, CSPG4P12, HES7, GRM2, DCDC1, H4C11, HYPK,
LONRF2P1, MPI, ANKRD36C, VPS13B, IQCB2P, RNF24, NUDT6, NR1I3, SLC1A6, BCL6B, ZNF556, SPDYE1, PRSS46P, FKBP11, NRDE2, ANKRD30BP1, NAALADL2, LRAT, TCF23, TRAF3IP2, CCDC28A-AS1, UBE2W, RANP8, BTBD7P1, ZNF99,
NRG2, SLC2A11, SOD2, FFAR4, ZNF75A, NUP210L, TEDDM1, WNT4, FBXL22, IRF2BPL, C1GALT1P1, LARP1BP1, SNX22, RRN3P3, CALHM1, RPL21P121, SPRYD4, GEMIN6, TMEM266, OLA1P3, BLK, IGHV5-78, MLN, PAQR7, NECAP1P2,
MSX1, UBL5P4, PRSS12, RNASE6, SFRP5, POU5F2, NIBAN3, ZC3H10, PKD1L3, MTCYBP3, MPEG1, PDZD7, KCNQ5, RGS17P1, FAM110D, PLA2G2E, CROCCP4, IL5, UGT3A2, ZNF608, APBB1IP, H3C8, KATNAL2, MSANTD1, FOXP1,
MTND1P6, CCT4P2, FBXO48, ABHD17AP3, SLC6A20, GHRH, FOLR2, CIMIP2A, CHST2, SLC9C1, REM2, RPL31P52, VWCE, FBXO43, FABP5P6, FSIP2, RPP14, BPNT1, EP400P1, CLN3, ZNF154, RPL7P19, FOXD4L6, PPEF2, SIDT1,
WAS, TRPS1, KCND3, RPAIN, FOXD2, KCNAB3, CHST12, TIGD1, WDR87, PHACTR3, NABP1, H2AC14, H2AC4, CORO6, KRT18P40, MME, PTGDR2, OR7E94P, NANOGP5, NPAS4, IGHM, TTLL13, TMEM182, MTND5P33, MZT1P1,
BAHCC1, DPP6, PHKG1, KCNG4, BMPR1B, IRGC, RND1, H2BC15, KLHL10, MTND4P14, ACAP1, FNDC9, METTL21AP1, SLC6A4, ATP9B, ALOX12P1, KPNA5, GSDMA, ITGB7, RPS3AP30, TUBA3E, PEBP1P2, CERKL, CD84, METTL22,
RNF168, PAX6, GPR82, PIK3AP1, LPAR4, MRLN, H2BC3, HNRNPA1P54, MAS1, NCALD, PKD2L2, MTND5P2, DDX11L2, PRADC1P1, ZBTB8OSP1, ALKAL2, MBLAC1, GNRHR2, GJD2, BCL2, MTHFD2P1, EMILIN2, LRRC18, MCMDC2, MARK2P17,
ARRDC5, ASB3, GPR22, YES1P1, PGM5P2, IDI2, GRIN2C, TGIF2P1, TPMTP2, NANOGNBP3, H4C15, HK3, SLC24A4, ZBTB25, OR2L8, MRPS17P1, FFAR1, ATF5, NOS2P3, SHMT1P1, PTCHD1, FBXW4P1, PPIAP16, VN1R1, AGO3,
ABT1P1, ITGA11, SCLY, H4C10P, CCDC30, GTF2IP8, ZNF121, H2BC19P, TDRD10, SMAD1, ELOCP28, NPM1P49, MASP2, GPR174, CTF2P, ZNF200, SULT1B1, OAS2, SPINK4, CEACAM21, DECR2, CDHR4, HCRTR1, ZNF665, TAGAP,
NTNG1, PSMA6P2, CCDC158, FDPSP3, NODAL, PROB1, MACROD2, WFIKKN1, AEBP1, INKA1, SLC25A6P3, SPI1, CHRNA7, F8A2, ZNG1A, RRP7BP, DDHD1, ACTG1P24, PROCA1, ISM1, NOS2P1, CPXM1, ASPA, YPEL5P2, SFT2D2,
TM2D1, MOBP, MMS22L, H2BC13, EFCAB9, PROK1, CSF2RA, SEPTIN7P9, ARID1B, MTCO1P53, LMO3, COL6A6, MRPL37P1, ZNF575, PCDHGA10, SCN3B, SLC60A1, N4BP2L2, GTF2IRD1P1, RBM22P4, SLC28A2, CD86, KCNJ13, DCANP1, GPAT2,
HIGD2B, SIX3, SOX11, IGHV3-13, YRDCP2, STARD6, OGN, CD160, SETP17, CCR6, ARHGAP30, CHIAP2, MIX23P5, RAB21, HERC2P9, ZNF554, RPL32P1, CCDC17, ATRNL1, PDE6B, CAPN3, KCNJ9, ZNF107, B3GAT2, PPIAP30,
GAS7, DAZAP2P1, MTND4P24, OR7E158P, DBIL5P, PABPN1L, KLHL33, VPREB3, CTSW, UNC5CL, ADAMTS4, MT1X, TMEM45A, LIN52, LRRC57, ZNF563, AQP6, NTF6A, ELK2AP, ZNF430, CDC42EP3P1, PSTPIP1, PRPF38B, DNASE1, IPCEF1,
DNAAF1, TBC1D28, KLF2P2, MRPS6P2, EFNA5, UBAP1L, EFEMP2, CD69, GPR34, SPACA9, RPL31P47, KCNJ1, LY9, MAPK9, MYL6P4, TUBB4BP2, PLSCR2, CCR4, TREML3P, LIG4, TNFRSF13C, NEK5, LDLRAD4, IGHV7-81, GNAI2P1,
NANOS1, TMEM212, ARPP21, FGFR3P6, BRD7P4, HNRNPA3P2, PTP4A1P2, SLC25A14P1, CCDC38, KLHL6, KRT19P4, ST8SIA1, ABHD1, RUNDC3A, KCNA7, KCNS1, SLC11A1, GOLGA7B, EPC1, BNIP3P8, TSPAN10, RAD51AP1P1, ZNF546, PI16, ASTN2,
ZNF891, RNF125, DIP2C-AS1, ACSBG2, LSMEM2, ZNF843, NEDD4, PSPC1P1, TNRC6B, SLC22A20P, LMO7DN, GPR146, LYSMD4, PCDH9, ZNF847P, PHYHD1, RBBP4P2, PARD6B, GPBAR1, RPSAP31, TMEM14EP, SMAD2, N4BP2L1, ZNF169, ATXN3,
OMD, NAIP, ZNF549, HINT3, ETV6, DPY19L2P2, CCDC69, HINFP, OR52H1, FOXD4L4, TYRO3P, LGR5, CFAP92, SLC9A4, NDUFAF5, RPL21P132, GATM, AKNAD1, PARP15, CD48, RHEBP1, VPS53, BRI3P1, RPS2P39, CCNB3P1,
EIF4BP5, KRT8P40, TRPC5, ARHGAP44, SPMIP10, ZNF302, CABYRP1, NSG1, CFAP210, MTND4LP14, DDN, NRBF2P5, PRRG2, MS4A4E, PDZD9, FANCD2OS, LPAR6, VHLL, TMSB4Y, TTC4P1, NLRP12, H1-5, ZNF397, AVPR1B, BCORP1,
ZBTB8B, NEK8, PLPPR3, SLC25A38P1, ATP1A3, RPEP3, ANTXRLP1, OR7E16P, METTL8, RPL7P4, HTR2A, HLA-DPA1, CDC42P1, FBXL9P, POLR2J3, ANKRD30B, DRC9, OR4A14P, IBA57, SACK1E, KLLN, GOSR1, SMG1P7, IL10, CRX,
FZD5, SPATA21, MTCO1P15, CD72, SOCS2, ATP1B1P1, DNLZ, H4C14, MYO15A, ELAVL3, PIGFP2, YY1P1, MSH4, MARCHF3, RPS6KA6, POM121L4P, HIF3A, ZNF844, FIGNL2, TTC9B, IGLV4-60, SCIMP, ART1, SLC2A5, PDHA1P1,
MDM2, IRF1, RASGRP2, MARVELD2, MORC4, LAPTM5, ADNP, PSMA2P1, TSLIG3C, PGBD5, CYSLTR1, ERG, SPDYE22P, STKLD1, HLA-DRB3, RPL7P17, OGFOD1P1, ZNF37BP, FTO, ZNF557, KRT18P37, CCT6A3P, SDR42E2, PRRG3, MYO1G,
OPRD1, MS4A1, KLHL35, TTC24, SLC12A5, MAP3K12, CCT8L1P, TTYH1, CABLES2, USP49, KRABD2, HSPA8P19, HPS4, KCNK7, TMEM213, KRT26, MTCO3P24, ACOT11, H2BC14, PRR23C, ATP4B, BNIP3P11, BNIP3P24, IGHV3-53, ACP4,
SLC16A4, ZNF419, ISLR2, EYS, RPL21P3, AWAT2, DIPK1A, H3C14, TIFAB, NCAPGP1, SLC35A3, RS1, GALNT14, LBHD1, XKR9, CAND2, IGHV3-66, KCNJ15, TAF1D, H2AC16, KBTBD6, FRMD7, APCDD1, PCSK7, RPS7P7,
BEND2, LDC1P, PHETA2, RARB, MTND5P10, TMEM191C, NDUFS7, LRCH3, CTC1, CD1C, BRCA2, PYGM, MYB, LYRM4, LAIR1, USP41P, IFIT1P1, CACYBPP3, PTCHD3P2, PTTG2, RPL21P123, NDUFB4P8, DBNL, ABCD1P5, BEND3P2,
VN1R80P, ZNF431, CCDC154, CAMK4, UTY, EGR2, NKPD1, RBPMSLP, SINHCAFP3, TLE4, NDUFB9P1, DAND5, CICP20, CACNA1A, STAP1, MRPL15P1, TNFRSF17, OR7E31P, TTC36, KCTD9P5, CD38, VN2R19P, SIGLEC22P, SIT1, SLC27A1,
H1-3, LRRC7, VMAC, MFSD1P1, SFTPC, ZNF37A, RPEP4, TREML1, WHAMMP3, TERB1, IL31, SLITRK2, PANO1, DUXA, HMGB1P14, GDF5, OR55B1P, ARL11, UBE2D4, GBP1P1, TAS2R42, PHB1P5, CCDC66, FCER2, CA10,
PLD4, ANGPTL7, TMED4, SLC46A2, ATP8A2P2, NEUROD2, ITGB1BP2, CD74, ZNF79, CNNM2, UNC80, NTN3, ICOSLG, IGHV4-55, MYL11, VPS26BP1, HNRNPRP1, TRIM56, DNAH1, PTGER1, GTF2IP11, SLC18A1, ARID5B, CICP22, PXT1,
HERC2P5, ZNF101P2, CALML6, LRRC37A, C2CD3, LRRC53, EI24, EXOSC6, NLRP8, MED28P1, LAX1, CLEC14A, KLB, NRSN1, RNF222, MEGF11, EPM2A, DDX25, HCG4B, FCF1P7, PRORSD1P, SLC10A1, GNG7, KCNJ14, MYO18B,
ZNF250, TNFRSF9, TRNAU1AP, BDH1, CA6, PIGR, REC114, ZNF33BP1, CORO1A, KANK3, CD200R1, PRB4, SMG1P1, HELLS, GIMD1, CASP8, MLANA, H2BC6, CRYBA1, ZNF793, ZDHHC24, DPPA2P4, MDM4, MUC6, SGO1P1,
HVCN1, EIF3EP2, RPL21P44, HMGN1P10, UBXN2A, TERB2, VTI1BP2, KLF4P1, ING1, EDDM3CP, INMT, ANKMY1, PLEKHG7, MSR1, MEMO1P4, MIXL1, RBPMS2P1, PPP1R1AP1, OR52B3P, HSF5, CCDC182, LEF1, ASPHD2, UBE2V2P2, PPM1N,
LRRC73, REV3L, POFUT4, SAPCD2P3, TTC34, ZNF671, DPRXP3, SSTR2, SLC36A3, LYPD4, DOK3, IQCF2, RIMS3, PAG1, POU2AF1, MTND2P9, FABP5P3, FLCN, ANGPT2, PRR13P3, BCAS4, PSTK, COG8, TSSC2, HEMK1,
RUNX1, PTGIR, SVOP, RPL23AP17, JPH4, LMOD3, GBP4, MGAT4C, GGN, H2AC21, UFSP1, ZNF439, H4C1, RPS20P22, CYB561A3, BTBD19, VDAC1P8, RASD1, KCTD4, ABCC9, KIF6, MARCHF6, ATP4A, TVP23A, VSIG4,
OR1AB1P, FCF1P5, ZNF75BP, MTCO2P22, BRI3BPP1, NRN1, CFAP221, VENTXP6, FAM153CP, PRSS53, NSRP1P1, SUMO2P17, LILRB2, SPDYE5, MTO1, H3C10, ZNF225, PGA5, SCAND3, SRGAP2B, MTATP6P24, HLA-DRA, POLHP1, CLCP2, MTND4P15,
H2BC18, CPAMD8, ZNF583, AVIL, DNASE1L3, NLRP6, FILIP1, HIGD1AP14, ZNF774, MCCD1, CD47, RNF225, PPP2R3B, TRPM8, ELMO1, TVP23CP1, PRELP, TPI1P2, CLEC1B, MTRNR2L4, TIGD5, TSPYL3, DUX4, RPS17P13, RHOH,
LRRD1, MAGOH2P, ACYP2, TRIM22, MYH7B, ADAMTSL3, ZMAT1, KRT8P29, ITK, ANKDD1B, HSPE1P7, GOLGA2P4, SBF1P1, MTND1P9, H3C15, FDPSP8, A1BG, GTF2IP7, HAGHL, PPIL6, CIITA, NPIPB5, FKBP6, HSP90AB2P, LDHAL6CP,
GPR155, LRRC4C, IKZF1, CDC50CP, MTUS2, CHRNB4, ANKRD36BP2, AP1M1, RUFY2, PTH2R, TRIM38, RPL21P110, DDX50P1, TAS2R8, EML6, ROPN1L, LHX3, SLC35G6, RTP3, ADPRHL1, SENP3-EIF4A1, KCNRG, KCNA5, DNTT, POU5F1,
HBEGF, CLEC7A, GABPB1, CHRND, C2orf92, EVI2A, KCNJ3, EDAR, PNLDC1, ANKRD36, MYL12BP1, SPACA5, DNALI1, BACH2, FUT2, TRIM41, LRIG2, CADM1, ZC3H8, GSTA8P, RBM28, SCYL3, RPL6P9, TMEM210, DUSP15,
IL9RP3, XKR4, TBX6, MBD3L1, VILL, THAP12P5, ATP5MGL, CSF3, ZNF675, MSI1, ADAMTS17, USHBP1, FSD2, SEPTIN1, SEPTIN7P1, SLC16A11, MPV17L, ZNF321P, ARL17A, MMACHC, APOBEC3F, ZPR1, ADGRE3, ZNF562, GMPPB,
IRGQ, DBH, ALOX5, UHRF1, GRIN3B, RAD17P2, DDX11L1, POU5F1P6, AICDA, MAVS, ATP6V0CP1, HSFY3P, TMEM72, MAP4K1, BEST1, RPS20P2, H4C5, SLC25A35, ANKRD26P3, FOXO6, STIM2, ZNF725P, EEF1A1P39, SHANK1, ACTL10,
BOLA2P3, LIN28AP1, TNIP3, DPPA4, FEM1A, CLEC12B, PLAG1, UNGP1, RILPL2, H2BC8, GPM6B, EIF4A1P8, H2BC21, SLC35E3, OR13D3P, CDC5L, UCMA, DDX11L16, USP32P1, ZNF273, HTATSF1P1, CCDC74BP1, RPSAP48, TMEM255A, HNRNPA1P50,
MAB21L3, RPRML, HMGB1P24, LCT, OR6V1, GRAMD4P3, CCER2, CPA1, MROH2A, SYT14, DNAJB5P1, PLCH2, FLVCR1, TSPAN14, PHOX2A, ANKRD30BP2, DR1, THRSP, ZNF587, RCC2P4, GGCX, SUDS3P1, USH2A, BEND4, H3C12,
CDKL5, ZNF490, SP100, MYO10, AOX3P, TSPAN18, LPAR5, COX18, ZNF124, ZBTB32, PRMT1P1, GP2, ICA1L, UBE2V2P4, GSG1, CEP78, FRK, GLRA1, SEBOX
